Organism: Homo sapiens
Source: Harmonizome dataset PFOCR Pathway Figure Associations 2024
Set type: pathway
Association: protein-pathway associations extracted from figures in published literature
Measurement: association by literature curation

Genes (18):
- MLKL (mixed lineage kinase domain like pseudokinase)
- LOX (lysyl oxidase)
- BID (BH3 interacting domain death agonist)
- PYGL (glycogen phosphorylase L)
- RIPK3 (receptor interacting serine/threonine kinase 3)
- TRAF3 (TNF receptor associated factor 3)
- H2AX (H2A.X variant histone)
- SPATA2 (spermatogenesis associated 2)
- POR (cytochrome p450 oxidoreductase)
- OSM (oncostatin M)
- HMGB1 (high mobility group box 1)
- FES (FES proto-oncogene, tyrosine kinase)
- FADD (Fas associated via death domain)
- TNF (tumor necrosis factor)
- IRF3 (interferon regulatory factor 3)
- USP21 (ubiquitin specific peptidase 21)
- IL33 (interleukin 33)
- CYLD (CYLD lysine 63 deubiquitinase)

Gene set: PMC10384200__F4
Association between High Interferon-Gamma Production in Avian Tuberculin-Stimulated Blood from Mycobacterium avium subsp. paratuberculosis-Infected Cattle and Candidate Genes Implicated in Necroptosis (Pathway Figure Optical Character Recognition, )
Study: PMC10384200
Link: https://pfocr.wikipathways.org/figures/PMC10384200__F4.html
